Ifih1 (interferon induced with helicase C domain 1)
Mus musculus, TFLink, small-scale evidence

Targets (1):
- Ifnb1 (interferon beta 1, fibroblast): inferred by curator [TRRUST]; PMID 29087512, 19108859
